microRNA set: somite rostral/caudal axis specification (GO:0032525)
Species: Rattus norvegicus
Database: miEAA, GO Annotations indirect mature

microRNAs (2):
rno-miR-146a-5p, rno-miR-29a-3p
